Organism: Homo sapiens
Source: Harmonizome dataset GeneRIF Biological Term Annotations
Set type: biological term
Association: gene-biological term associations from literature-supported statements describing functions of genes
Measurement: association by literature curation

Genes (7):
- CST6 (cystatin E/M)
- CTSL (cathepsin L)
- CTSV (cathepsin V)
- GRIN1 (glutamate ionotropic receptor NMDA type subunit 1)
- LYPD5 (LY6/PLAUR domain containing 5)
- PLA2G2A (phospholipase A2 group IIA)
- PLA2G2F (phospholipase A2 group IIF)

Set: granulosum
